Regulator: mmu-miR-134-5p
Species: Mus musculus
Database: RegNetwork

Targets (239):
Igfbp5, Pitpnc1, Ppp1r12a, Ccdc169, Sqor, Fadd, Nin, Celf2, Dach1, Inmt, Pum2, Scn3a, Mid1, Nr5a2, Npy1r, Tbc1d10b, Slain2, Tgm1, Fam91a1, Ube2n, Ppt1, Il17rd, Tcf21, Hsd3b5, Pik3ca,
Ndst1, Dio2, Scyl2, Adam22, Cpeb1, Rnaseh2c, Dcx, Klhl14, Ppwd1, Armc8, Fam168b, C9orf72, Antxr1, Banf1, Ubr5, Slc17a1, Limk1, Zmynd19, Trp53i11, Abce1, Tmem260, Celsr2, Timm8b, Cdc40, Tor1aip2,
Senp5, Creb1, Phf8, Tubgcp3, Slc25a5, Sox2, Phip, Csnk1g3, Lst1, Plxnc1, Celf3, Hic2, Psd3, Acap2, Rfc5, Pdcd7, Zfpm2, Ca2, Tslp, Wars2, Heatr1, AW554918, Tulp1, Fcamr, Kremen1,
Rgs7, Yy1, Phlpp2, Pik3r2, Trir, Tbx21, Chrdl1, Il12a, Itgb6, Col2a1, Ccdc47, Socs7, Mbtd1, Sertad2, Fcgbp, Trim44, Tmem229b, Khsrp, Clca1, Zbtb37, Dnajb2, Nudt10, Atg101, Gadd45a, Arrdc4,
Acat3, Nudcd1, Strbp, Mtus2, Vdac2, Cand1, Tsc22d1, Etf1, Sp7, Emcn, Zfp711, Rab27a, Cdo1, Wdr43, Myo5a, Mtfr1l, Plcl2, Lin7a, Lrrc28, Wapl, Opcml, Tbc1d8b, Lyzl4, Dynlt1b, Smarcad1,
Tcf4, Cacna2d3, Atp6v1b2, Asap2, Capsl, Hsd3b3, Cul5, Rab3gap1, Braf, Nlrp1c-ps, Ttbk1, Smarcal1, Kat7, Nanog, Magix, Onecut1, Myef2, Cox8a, Ctr9, Cacna1b, Dancr, Kras, Asb3, Nsun5, Trpm7,
Notch4, Ffar2, Rpp30, Psmg1, Ankrd52, BC057079, Enpp5, Gnao1, Eif4g2, Exoc6b, Setd2, Lsm3, Psrc1, Zbtb5, Nutf2, Abi2, Tac1, Phka1, Whrn, Pdzd2, Slco3a1, Zscan12, Celf6, Tnrc6b, Cfap65,
Gpx8, Lrrc69, Cpne9, Tesmin, Cd209f, Mbnl3, Dock5, Acsl1, Klc2, Gcg, Med13, Med13l, Bicra, Zdhhc9, Otud7b, Xpnpep1, Dhx40, Vegfa, Zfp462, Rin3, Dnajb12, Nol3, 4930579C12Rik, Elavl1, Slc25a35,
Cep152, Srsf2, Tecta, Ppil1, Ide, Insig2, Ammecr1, Srgap2, Ogfrl1, Foxp2, Pcbp2, Anp32b, Atf7, Eif3c, Xkr6, Fam168a, Kat6b, H2az2, 4930503L19Rik, Zmat5, Nrep, Itgb1, Ripor1, Odz2, B630019K06Rik,
Asprv1, Stxbp5, Atp6v0c, Sap130, 1600012H06Rik, Ca11, Pfkm, Cdh9, Mat2a, Mctp2, Rnf103, Patj, Sema3e, Nrf1
